Organism: Homo sapiens
Source: Harmonizome
Sets of proteins targeted by drugs by data aggregation

## ALTRENOGEST
Genes: AR

## PYRIDOXAMINE
A monohydroxypyridine that is pyridine substituted by a hydroxy group at position 3, an aminomethyl group at position 4, a hydroxymethyl group at position 5 and a methyl group at position 2. (Chemical Entities of Biological Interest Ontology, CHEBI_16410)
Genes: AGER

## ISTRADEFYLLINE
Genes: ADORA2A, ADORA2B, ADORA1, ADORA3

## ALAGEBRIUM CHLORIDE
Genes: AGER

## DH97
Genes: MTNR1B

## AMYLOID Β
Genes: FPR2

## TIPELUKAST
Genes: ALOX5

## BMS-582949
Genes: AHSA1, MAPK14, MAPK13, MAP3K20, MAPK12, MAPK11

## CHLORDANE
A cyclodiene organochlorine insecticide that has formula C10H6Cl8. (Chemical Entities of Biological Interest Ontology, CHEBI_34623)
Genes: CXCL8, TSHR, RORC, NFE2L2, CYP3A4, AR

## ORIDONIN
Genes: BRS3, NLRP3, AKT2, AKT1

## ACETYLSULFANILAMIDE
Genes: AQP4

## BRL44408
Genes: ADRA2B, ADRA2A, ADRA2C

## FIDRISERTIB
Genes: ACVR1

## PROPAZINE
A diamino-1,3,5-triazine that is N,N'-di(propan-2-yl)-1,3,5-triazine-2,4-diamine substituted by a chloro group at position 6. (Chemical Entities of Biological Interest Ontology, CHEBI_38067)
Genes: TDP1, APEX1

## PHYTOSTEROL
Genes: CYP27A1, GHRL, APOE

## MRS3558
Genes: ADORA3, ADORA2B, ADORA1, ADORA2A

## CMX-2043
Genes: AKT1, MET

## MALATHION
A diester that is butanedioate substituted by a (dimethoxyphosphorothioyl)sulfanediyl group at position 2. (Chemical Entities of Biological Interest Ontology, CHEBI_6651)
Genes: ACHE, ACE, HSD17B10, VDR, NFE2L2, CYP3A4

## DEFACTINIB
Genes: PTK2, LATS1, PTK2B, KRAS

## CP 99994
Genes: TACR1

## E-7820
Genes: ITGA2, RBM39, ATR, ATM

## DEUCRAVACITINIB
Genes: BMPR2, TYK2, JAK1

## LUTEIN
A carotenol that has formula C40H56O2. (Chemical Entities of Biological Interest Ontology, CHEBI_28838)
Genes: APOE, CYP1A2

## XL418
Genes: RPS6KB1, AKT3, AKT2, AKT1

## CP 93129
Genes: HTR1A

## ETOCRYLENE
Genes: AR

## GEDUNIN
A pentacyclic triterpenoid natural product found particularly in Azadirachta indica and Cedrela odorata. (Chemical Entities of Biological Interest Ontology, CHEBI_65954)
Genes: PTGES3, HSP90AB1, HSP90AA1, NPSR1, ATXN2, GMNN

## CHF6333
Genes: ELANE

## YM 218
Genes: AVPR1B, AVPR2, AVPR1A

## PL-3994
Genes: NPR1, NPR3


Collection: DGIdb Drug Targets 2026
